Organism: Homo sapiens
Source: Enrichr library DGIdb Drug Targets 2024
Set type: protein targets of a drug or compound
Resource: https://dgidb.org/

Genes (11):
- MLH1 (mutL homolog 1)
- AR (androgen receptor)
- CYP17A1 (cytochrome P450 family 17 subfamily A member 1)
- PTEN (phosphatase and tensin homolog)
- CDK12 (cyclin dependent kinase 12)
- ATM (ATM serine/threonine kinase)
- PIK3CA (phosphatidylinositol-4,5-bisphosphate 3-kinase catalytic subunit alpha)
- ATR (ATR checkpoint kinase)
- BRCA2 (BRCA2 DNA repair associated)
- APC (APC regulator of Wnt signaling pathway)
- TP53 (tumor protein p53)

Gene set: ENZALUTAMIDE
